protein-transporting ATPase activity
Pseudomonas aeruginosa PAO1, Gene Ontology annotations

Primary active carrier-mediated transport of a protein across a membrane, driven by the hydrolysis of the diphosphate bond of inorganic pyrophosphate, ATP, or another nucleoside triphosphate. The transport protein may or may not be transiently phosphorylated, but the substrate is not phosphorylated.

Identifier: GO:0015450
Synonyms: protein translocase activity
Parent terms: is a transmembrane protein transporter activity; is a ATPase-coupled transmembrane transporter activity
Child terms with annotated genes: protein-exporting ATPase activity (4)
Aspect: molecular function
Evidence codes: IEA electronic annotation

Genes annotated directly (3):
- secF (preprotein translocase subunit SecF): enables, IEA
- secD (preprotein translocase subunit SecD): enables, IEA
- secG (preprotein translocase subunit SecG): enables, IEA

Further genes annotated to more specific terms (4):
- PA0686 (type II secretion system protein HxcR)
- PA1697 (type III secretion system ATPase)
- secA (preprotein translocase subunit SecA)
- xcpR (type II secretion system protein E)
